response to manganese-induced endoplasmic reticulum stress
Mus musculus, Gene Ontology annotations

Any process that results in a change in state or activity of a cell (in terms of movement, secretion, enzyme production, gene expression, etc.) as a result of endoplasmic reticulum stress caused by a manganese stimulus.

Identifier: GO:1990737
Synonyms: manganese-induced ER stress response; response to manganese-induced ER stress; response to Mn-induced ER stress
Parent terms: is a response to endoplasmic reticulum stress; is a cellular response to chemical stress; is a cellular response to manganese ion
Aspect: biological process
Evidence codes: IEA electronic annotation

Genes annotated directly (2):
- Atf4 (activating transcription factor 4): involved in, IEA
- Eif2s1 (eukaryotic translation initiation factor 2, subunit 1 alpha): involved in, IEA
